Set: glial
Organism: Homo sapiens
Source: Harmonizome dataset Phosphosite Textmining Biological Term Annotations
Set type: biological term
Association: protein-biological term associations by occurrence of biological term in abstracts of publications describing phosphosite on protein
Measurement: association by text-mining

Genes (47):
- MAPK1 (mitogen-activated protein kinase 1)
- NF2 (NF2, moesin-ezrin-radixin like (MERLIN) tumor suppressor)
- PAK1 (p21 (RAC1) activated kinase 1)
- BAD (BCL2 associated agonist of cell death)
- CNP (2',3'-cyclic nucleotide 3' phosphodiesterase)
- AQP4 (aquaporin 4)
- ADD2 (adducin 2)
- PEA15 (proliferation and apoptosis adaptor protein 15)
- RB1 (RB transcriptional corepressor 1)
- GRIN2B (glutamate ionotropic receptor NMDA type subunit 2B)
- MAPK14 (mitogen-activated protein kinase 14)
- SNCA (synuclein alpha)
- STAT3 (signal transducer and activator of transcription 3)
- GCM1 (GCM transcription factor 1)
- CDK5 (cyclin dependent kinase 5)
- OPRK1 (opioid receptor kappa 1)
- SNAP23 (synaptosome associated protein 23)
- CREBBP (CREB binding lysine acetyltransferase)
- H3-3A (H3.3 histone A)
- JUN (Jun proto-oncogene, AP-1 transcription factor subunit)
- GSK3B (glycogen synthase kinase 3 beta)
- RET (ret proto-oncogene)
- PRKCI (protein kinase C iota)
- PTPN11 (protein tyrosine phosphatase non-receptor type 11)
- PRKAA1 (protein kinase AMP-activated catalytic subunit alpha 1)
- FLOT1 (flotillin 1)
- PPP2CA (protein phosphatase 2 catalytic subunit alpha)
- SSB (small RNA binding exonuclease protection factor La)
- WWOX (WW domain containing oxidoreductase)
- RAF1 (Raf-1 proto-oncogene, serine/threonine kinase)
- SHC3 (SHC adaptor protein 3)
- SRC (SRC proto-oncogene, non-receptor tyrosine kinase)
- CAMK2A (calcium/calmodulin dependent protein kinase II alpha)
- NTRK2 (neurotrophic receptor tyrosine kinase 2)
- MAPK3 (mitogen-activated protein kinase 3)
- NEFL (neurofilament light chain)
- SLC38A3 (solute carrier family 38 member 3)
- TARDBP (TAR DNA binding protein)
- SLC1A2 (solute carrier family 1 member 2)
- H2AX (H2A.X variant histone)
- AKT1 (AKT serine/threonine kinase 1)
- DBI (diazepam binding inhibitor, acyl-CoA binding protein)
- WASF2 (WASP family member 2)
- GFAP (glial fibrillary acidic protein)
- DOK1 (docking protein 1)
- DAB1 (DAB adaptor protein 1)
- TH (tyrosine hydroxylase)
